Organism: Homo sapiens
Source: Enrichr library PFOCR Pathways 2023
Set type: genes read from a pathway figure of a published paper
Resource: https://pfocr.wikipathways.org/

Genes (9):
ERBB2, FH, FLNB, GLS, HIF1A, IDH1, IDH2, MMUT, MYC

Gene set: PMC5341901 F4
Study: PMC5341901
